pseudohypoparathyroidism type 1B
Homo sapiens, Alliance of Genome Resources disease annotations

A pseudohypoparathyroidism characterized by isolated renal parathyroid hormone (PTH) resistance resulting in hypocalcemia, hyperphosphatemia and elevated PTH levels that has material basis in mutations that alter the methylation pattern of GNAS on 20q13.32. Mutations in GNAS, GNAS-AS1, and STX16 have been shown to alter the methylation pattern of GNAS.

Identifier: DOID:0080222
Synonyms: PHD1b; PHD Ib; PHP1B; PHP IB; pseudohypoparathyroidism type IB
Parent terms: is a pseudohypoparathyroidism
Evidence codes: IAGP association of genotype and phenotype; IDA direct assay; IEP expression pattern

Associated genes (3):
- GNAS (GNAS complex locus): marker, IEP PMID:18812479 | implicated, IAGP PMID:22378814; IDA PMID:15537666; IAGP PMID:12621129; 1 more
- GNAS-AS1 (GNAS antisense RNA 1): implicated, IAGP
- STX16 (syntaxin 16): implicated, IAGP
